Organism: Homo sapiens
Source: Harmonizome dataset PFOCR Pathway Figure Associations 2023
Set type: pathway

Genes (18):
ARAF AREG BAD CBLC CRK EGF GAR1 GRB2 HRAS MTOR MYC NRG3 NRG4 PLCG1 PRKCA PTK2 SHC2 SOS1

Set: PMC2688935__F3
Networks used to generate simulated data (Pathway Figure Optical Character Recognition, )
Study: PMC2688935
Link: https://pfocr.wikipathways.org/figures/PMC2688935__F3.html
